Disease: familial hypocalciuric hypercalcemia 2
Species: Homo sapiens
Database: Rat Genome Database disease ontology annotations
Description: A familial hypocalciuric hypercalcemia that has material basis in heterozygous mutation in the GNA11 gene on chromosome 19p13.
Identifier: DOID:0060701
Synonyms: familial benign hypercalcemia, type 2; familial benign hypercalcemia, type II; familial hypocalciuric hypercalcemia type 2; familial hypocalciuric hypercalcemia, type II; FBH2; FHH type 2
Parent terms: is a familial hypocalciuric hypercalcemia
Evidence codes: EXP inferred from experiment; IAGP association of genotype and phenotype

Genes annotated directly (1):
- GNA11 (G protein subunit alpha 11): EXP from CTD; IAGP from ClinVar; IAGP from OMIM; 1 more
